GO term: actin cortical patch localization
Species: Canis lupus familiaris
Database: Gene Ontology annotations
Description: Any process in which actin cortical patches are transported to, or maintained in, a specific location. An actin cortical patch is a discrete actin-containing structure found just beneath the plasma membrane in fungal cells.
Identifier: GO:0051666
Synonyms: actin cortical patch localisation; establishment and maintenance of actin cortical patch localization
Parent terms: is a cellular localization
Aspect: biological process
Evidence codes: IEA electronic annotation

Genes annotated directly (1):
- BIN3 (bridging integrator 3): involved in, IEA
